negative regulation of GTPase activity
Bos taurus, Gene Ontology annotations

Any process that stops or reduces the rate of GTP hydrolysis by a GTPase.

Identifier: GO:0034260
Synonyms: down regulation of GTPase activity; down-regulation of GTPase activity; downregulation of GTPase activity; negative regulation of guanosinetriphosphatase activity
Parent terms: is a regulation of GTPase activity; is a negative regulation of biological process; is a negative regulation of hydrolase activity
Aspect: biological process
Evidence codes: IBA biological aspect of ancestor; ISS sequence or structural similarity

Genes annotated directly (3):
- ARFGEF1 (ADP ribosylation factor guanine nucleotide exchange factor 1): involved in, ISS
- ARL2 (ADP ribosylation factor like GTPase 2): involved in, ISS
- SH3BP4 (SH3 domain binding protein 4): involved in, IBA
